Organism: Homo sapiens
Source: Harmonizome dataset PFOCR Pathway Figure Associations 2024
Set type: pathway
Association: protein-pathway associations extracted from figures in published literature
Measurement: association by literature curation

Genes (53):
- NOTCH1 (notch receptor 1)
- ABL1 (ABL proto-oncogene 1, non-receptor tyrosine kinase)
- NOTCH2 (notch receptor 2)
- RBL2 (RB transcriptional corepressor like 2)
- RAF1 (Raf-1 proto-oncogene, serine/threonine kinase)
- HEY2 (hes related family bHLH transcription factor with YRPW motif 2)
- PTEN (phosphatase and tensin homolog)
- GSK3B (glycogen synthase kinase 3 beta)
- COL1A1 (collagen type I alpha 1 chain)
- E2F1 (E2F transcription factor 1)
- ESR1 (estrogen receptor 1)
- NCOA6 (nuclear receptor coactivator 6)
- RB1 (RB transcriptional corepressor 1)
- CREBBP (CREB binding lysine acetyltransferase)
- PSEN1 (presenilin 1)
- CDK9 (cyclin dependent kinase 9)
- FBXW7 (F-box and WD repeat domain containing 7)
- PXN (paxillin)
- MAML1 (mastermind like transcriptional coactivator 1)
- FYN (FYN proto-oncogene, Src family tyrosine kinase)
- NUMB (NUMB endocytic adaptor protein)
- PRKDC (protein kinase, DNA-activated, catalytic subunit)
- SORBS1 (sorbin and SH3 domain containing 1)
- AR (androgen receptor)
- DLL1 (delta like canonical Notch ligand 1)
- MSH6 (mutS homolog 6)
- SKP2 (S-phase kinase associated protein 2)
- IGFBP3 (insulin like growth factor binding protein 3)
- CCNA2 (cyclin A2)
- IGF1 (insulin like growth factor 1)
- MNAT1 (MNAT1 component of CDK activating kinase)
- JAG2 (jagged canonical Notch ligand 2)
- XRCC6 (X-ray repair cross complementing 6)
- MDM2 (MDM2 proto-oncogene)
- CBL (Cbl proto-oncogene)
- CDK2 (cyclin dependent kinase 2)
- CCNA1 (cyclin A1)
- RBL1 (RB transcriptional corepressor like 1)
- JAG1 (jagged canonical Notch ligand 1)
- RFC1 (replication factor C subunit 1)
- EP300 (EP300 lysine acetyltransferase)
- MCC (MCC regulator of Wnt signaling pathway)
- PTK2 (protein tyrosine kinase 2)
- NOTCH3 (notch receptor 3)
- SMARCA4 (SWI/SNF related BAF chromatin remodeling complex subunit ATPase 4)
- TBP (TATA-box binding protein)
- XIAP (X-linked inhibitor of apoptosis)
- MYC (MYC proto-oncogene, bHLH transcription factor)
- BRCA1 (BRCA1 DNA repair associated)
- CHEK1 (checkpoint kinase 1)
- UBC (ubiquitin C)
- PCNA (proliferating cell nuclear antigen)
- HDAC1 (histone deacetylase 1)

Gene list: PMC3091413__F5
Results of pathway prediction and network modeling showing interactions between genes containing SNPs associated with risk for breast cancer and genes involved in the Notch signaling and other biological pathways based on the Asian population (Pathway Figure Optical Character Recognition, )
Study: PMC3091413
Link: https://pfocr.wikipathways.org/figures/PMC3091413__F5.html
